microRNA set: phosphatidylinositol 3-kinase complex, class III, type I (GO:0034271)
Species: Mus musculus
Database: miEAA, GO Annotations indirect mature

microRNAs (3):
- mmu-miR-30e-5p
- mmu-miR-17-5p
- mmu-miR-142a-5p
